mammary placode
Mus musculus, Alliance of Genome Resources curated wild-type expression

Identifier: EMAPA:35541
Parent terms: is a integumental system placode; is a mammary gland primordium; part of surface ectoderm
Aspect: anatomical structure

Genes expressed here (16):
- Lef1 (lymphoid enhancer binding factor 1): (TS19, RNA in situ) PMID:11782400; (TS19, RNA in situ) PMID:22509524; 1 more
- Nrg2 (neuregulin 2): (TS19, immunohistochemistry) PMID:17960183; (TS19, RNA in situ) PMID:17960183
- Egfr (epidermal growth factor receptor): (TS19, immunohistochemistry) PMID:17960183; (TS19, RNA in situ) PMID:17960183
- Wnt10b (WNT family member 10B): (TS19, RNA in situ) PMID:7547479; (TS19, RNA in situ) PMID:26581094; 1 more
- Zfp503 (zinc finger protein 503): (TS20, RNA in situ) PMID:25538248
- Erbb4 (erb-b2 receptor tyrosine kinase 4): (TS19, RNA in situ) PMID:17960183; (TS20, immunohistochemistry) PMID:17960183
- Nrg4 (neuregulin 4): (TS19, immunohistochemistry) PMID:17960183; (TS19, RNA in situ) PMID:17960183
- Dkk4 (dickkopf WNT signaling pathway inhibitor 4): (TS19, RNA in situ) PMID:26581094
- Nrg1 (neuregulin 1): (TS19, RNA in situ) PMID:17960183; (TS19, immunohistochemistry) PMID:17960183
- Tbx3 (T-box 3): (TS19, RNA in situ) PMID:8853987
- Erbb3 (erb-b2 receptor tyrosine kinase 3): (TS19, RNA in situ) PMID:17960183; (TS19, immunohistochemistry) PMID:17960183; 1 more
- Sostdc1 (sclerostin domain containing 1): (TS20, RNA in situ) PMID:22509524
- Zfp157 (zinc finger protein 157): (TS19, knock-in reporter) PMID:23315963; (TS20, knock-in reporter) PMID:23315963
- Pthlh (parathyroid hormone-like peptide): (TS19, RNA in situ) PMID:10409496; (TS19, knock-in reporter) PMID:16355280
- Fgf10 (fibroblast growth factor 10): (TS19, RNA in situ) PMID:16140987
- Nrg3 (neuregulin 3): (TS19, RNA in situ) PMID:16140987; (TS19, RNA in situ) PMID:17960183; 1 more
